Set: fourth ventricle development
Species: Homo sapiens
Database: Harmonizome dataset GO Biological Process Annotations 2015
Description: The process whose specific outcome is the progression of the fourth ventricle over time, from its formation to the mature structure. The fourth ventricle is an irregularly shaped cavity in the rhombencephalon, between the medulla oblongata, the pons, and the isthmus in front, and the cerebellum behind. It is continuous with the central canal of the cord below and with the cerebral aqueduct above, and through its lateral and median apertures it communicates with the subarachnoid space. (Gene Ontology, GO_0021592)
Link: http://amigo.geneontology.org/amigo/term/GO:0021592
Set type: biological process

Genes (2):
- MYH10 (myosin heavy chain 10)
- KDM2B (lysine demethylase 2B)
